NONHSAG043263
Homo sapiens, miEAA, NPInter mature

microRNAs (5):
- hsa-miR-493-5p
- hsa-miR-361-3p
- hsa-miR-143-3p
- hsa-miR-6088
- hsa-miR-4770
